Organism: Homo sapiens
Source: miEAA, NPInter mature

microRNAs (5):
hsa-miR-196b-3p, hsa-miR-299-3p, hsa-miR-3529-5p, hsa-miR-379-3p, hsa-miR-410-3p

microRNA set: NONHSAG033806
